Gene set: Pulmonary Disease, Chronic Obstructive
Species: Homo sapiens
Database: Enrichr library PhenGenI Association 2021
Set type: genes mapped to variants associated with a trait
Resource: https://www.ncbi.nlm.nih.gov/gap/phegeni

Genes (557):
ABCA1 ABCC4 ABI3BP ABLIM2 ABRAXAS2 ABTB3 ACKR3 ACTR2 ADAM19 ADAM20P3 ADAMTS6 ADGRG6 ADGRL3 ADGRV1 ADRA1D AGAP1 AGER AHCYP5 AHNAK ALDH1B1 ANKFN1 ANXA11 ANXA5 AP5S1 APIP
AQP8 ARF4P5 ARHGAP42 ARHGEF38 ARID5B ARMC2 ASAP1 ASRGL1 ASS1P11 ASTN2 ASTN2-AS1 ATF1P1 ATP10B ATP2C2 ATXN1 AUTS2 BAK1 BCAS3 BMP7 BNC2 BNIP3P1 BPNT2 BTBD9 BUD13 C10orf120
C1DP2 C1DP3 C1orf185 C5orf34 C7 CABCOCO1 CACNG2 CALCB CALM2P1 CALN1 CAMTA1 CAPRIN2 CASC17 CATSPERB CBLN2 CCL28 CCNL1 CD151 CD207 CD38 CD96 CDC14BL CDH13 CDH2 CDH23
CDYL CENPC CFAP20DC-AS1 CFAP221 CFDP1 CFH CFI CFL1P2 CHRM2 CHRNA3 CHRNA5 CHRNB4 CLEC4F CNTN4 CNTNAP5 COMMD10 COPS5P1 COPS8 CPXM2 CRACR2B CREB3L1 CREB5 CSMD1 CST2 CST5
CXCL14 CYB5A CYP2A6 CYP2F2P CYS1 CYTH2 CYYR1-AS1 DCDC2 DDR1 DDX1 DDX18 DENND3 DIRC3 DLG2 DMBT1L1 DNAH5 DOCK1 DPP6 DPPA2P3 DR1 DRC8 DSP DUSP10 DZIP3 EBLN2
ECSCR EEF1A1P19 EEFSEC EIF2AP3 EIF4EBP2P3 ELMO1 ELOVL2 ELOVL4 EMX2 ERICH2 ETV5 EVC EVC2 EYA1 FAM13A FBXL14 FBXL7 FCRLA FGB FGF10 FGFR3P1 FGL1 FHIT FLJ33534 FLJ46284
FLRT2 FNBP1L FSTL4 FTH1P5 FTO FUT8-AS1 GABRG2 GAD1 GALC GALNT13 GCNT1 GDAP1 GDAP2 GDI2P1 GIMAP6 GJD2 GNG2 GNG5P5 GPATCH11P1 GPATCH2 GPR65 GRB10 GRIA1 GRID2 GRIK4
GRXCR1 GSTCD GYPA HAVCR1P2 HCG26 HCP5 HHAT HHIP-AS1 HLA-C HMGN2P13 HNF1A-AS1 HNRNPA1P11 HNRNPA1P20 HNRNPA1P47 HNRNPA1P58 HPVC1 HSBP1 HSPA12A HTR2A-AS1 HTR4 HTR5A HYDIN HYKK IBTKP1 ID4
INPP5D INSC INSIG1 INTS12 IPMKP1 IPO8 IREB2 ISCA1P6 ITGA4 JAKMIP2 JAKMIP3 JPH3 KAZN KCNA7 KCNF1 KCNG4 KCNIP1 KCNK1 KIF3B KLHL29 KLHL32 KRT18P51 KSR2 KYNU LARGE1
LCMT1 LCP2 LDHAP5 LEF1-AS1 LGMNP1 LINC00161 LINC00243 LINC00290 LINC00314 LINC00507 LINC00558 LINC00598 LINC00620 LINC00624 LINC00645 LINC00676 LINC00701 LINC00881 LINC00928 LINC00942 LINC01029 LINC01118 LINC01248 LINC01249 LINC01258
LINC01446 LINC03041 LINC03103 LOC101927012 LOC101928068 LOC101928236 LOC101928387 LOC101928463 LOC101928765 LOC101928912 LOC101929696 LOC284294 LOC401478 LOC90768 LPAR1 LPO LRCH3 LRP8 LURAP1L LYPLAL1 LYSMD4 MAD1L1 MAF MAPK6P1 MAPRE1P1
MARCHF5 MARCKSP1 MARK2P9 MATN2 MAVS MBL1P MBNL1 MC2R MC5R MCTP2 ME2P1 MEIS2 MIA-RAB4B MICB MIGA2 MIPEPP2 MIR1233-2 MIR1825 MIR2113 MIR3144 MIR4419B MIR4437 MIR4460 MIR4527 MIR4708
MIR548AP MIR548V MIR5680 MIR5681A MIR6072 MIR6500 MIR99AHG MKS1 MLYCD MMP12 MMP13 MMP3 MMS22L MPO MPPE1P1 MPZL1 MSH5 MSH5-SAPCD1 MTCL1 MTND2P21 MTPN MUC21 MUCL3 MYH15 MYO10
MYO16-AS1 NANOGP3 NANOS1 NAPGP2 NCSTN NDUFB8P3 NECTIN3 NEUROG1 NFYAP1 NIFK-AS1 NIPAL4 NKX3-1 NMNAT1P2 NNT NNT-AS1 NOL4L NPM1P28 NPM1P31 NPM1P5 NR3C1P1 NRG1 NRSN1 NRXN2 NTM NUDT12
NUP42 NUP50 NUP50-DT NWD1 OLFM4 OPA1-AS1 OR6F1 OR9G1 OR9G3P OXR1 P2RX7 P2RY1 PA2G4P3 PAIP1 PCDH15 PCDH8 PCGEM1 PCM1 PDE1B PDK1P1 PDSS2 PELI2 PGAM1P5 PHF21A PHLPP1
PIEZO2 PITPNA PKD2L1 PLCE1 PLRG1 PLXNA4 PMFBP1 POFUT1 POU3F2 PPIAP9 PPM1L PPP4R4 PRDM16 PRKCB PRLR PRR15L PSMA4 PSMC1P3 PSORS1C1 PSORS1C2 PTMAP6 PTPRD PTPRM PTPRN2 QRSL1P2
RAB11FIP2 RAB1A RAB4B RAB4B-EGLN2 RAB9BP1 RARB RBMS3 RETNLB RFESDP1 RIN3 RN7SKP6 RNA5SP215 RNA5SP231 RNA5SP271 RNA5SP400 RNA5SP431 RNA5SP63 RNA5SP87 RNASEH1P3 RNASEH2A RNF150 RNF32-DT RNPEP RNU1-14P RNU5E-7P
RPA2P3 RPL10AP7 RPL12P33 RPL13AP21 RPL15P15 RPL17P19 RPL21P79 RPL22P18 RPL22P7 RPL29P12 RPL29P17 RPL31P11 RPL31P28 RPL31P33 RPL37P6 RPL38P1 RPL39P10 RPL39P23 RPL39P33 RPL7AP12 RPRM RPS11P2 RPS16P3 RPS17P5 RPS20P25
RPS23P3 RPS24P12 RPS26P10 RPS26P30 RPS26P35 RPS7P7 RPSAP34 RPSAP4 RPTOR RRM2B RWDD1P1 SALL3 SCFD2 SCGB1A1 SCLT1 SEMA7A SEPHS1P2 SEPTIN9 SERPINA13P SFTA2 SFTPD SGCD SGF29 SH3BP4 SH3GLB2
SHB SHH SHLD2P2 SINHCAFP3 SLC24A3 SLC25A3P1 SLC38A1 SLC44A1 SLX4IP SMIM21 SNORD123 SNTG2 SOBP SOCS5 SPAG16 SPAG17 SPATA13 SPATA2P1 SPEF2 SPINK14 SRP72 ST13P20 ST8SIA2 STING1 STMND1
SUCNR1 SULF2 SYCP2L SYT4 TAFA2 TAOK3 TAS2R1 TBX4 TENT2 TENT5C TET2 TGFB2 THAP12P8 THSD4 THSD7A TICRR TIMM21 TIMP3 TLE1 TM9SF4 TMEFF2 TMEM106B TMEM170A TMEM254 TMEM260
TMEM267 TMSB4XP8 TNC TNFRSF11B TNFSF8 TOX2 TPMTP1 TRA-AGC15-1 TRA2B TRAM1L1 TRAM2 TRPA1 TSHZ1 TSHZ3 TSN TSPAN11 UBR3 USP24 USP44 VSIR WDFY4 WNT10A WNT6 WNT7A WTAPP1
ZBTB9 ZCCHC2 ZDHHC20P2 ZFP42 ZNF385D ZNF646P1 ZNRF2P3
